alkali metal ion binding
Homo sapiens, Harmonizome dataset GO Molecular Function Annotations 2023

Interacting selectively and non-covalently with any alkali metal ion; alkali metals are those elements in group Ia of the periodic table, with the exception of hydrogen. (Gene Ontology, GO_0031420)

Link: http://amigo.geneontology.org/amigo/term/GO:0031420
Set type: molecular function
Association: gene-molecular function associations from curated gene annotations
Measurement: association by literature curation

Genes (15):
ACAT1, ADPRH, ATP1A1, ATP1A2, ATP4A, CAPN3, CPS1, DRG1, HDAC4, IMPA1, KCNJ11, PDXK, SLC34A2, SLC6A4, TDG
